Disease: combined oxidative phosphorylation deficiency 6
Species: Rattus norvegicus
Database: Alliance of Genome Resources disease annotations
Description: A combined oxidative phosphorylation deficiency that has material basis in hemizygous mutation in the AIFM1 gene on chromosome Xq26.1.
Identifier: DOID:0111502
Synonyms: COXPD6; mitochondrial encephalomyopathy due to combined oxidative phosphorylation defect 6; mitochondrial encephalomyopathy due to COXPD6; severe X-linked mitochondrial encephalomyopathy; X-linked mitochondrial encephalomyopathy
Parent terms: is a combined oxidative phosphorylation deficiency; is a X-linked recessive disease; is a mitochondrial encephalomyopathy
Evidence codes: IEA electronic annotation

Associated genes (1):
- Aifm1 (apoptosis inducing factor, mitochondria associated 1): implicated via orthology, IEA based on AIFM1 (Hsa)
